# RNA polymerase II cis-regulatory region sequence-specific DNA binding

Organism: Drosophila melanogaster
Source: Gene Ontology annotations
Aspect: molecular function
Evidence codes: IBA biological aspect of ancestor; IDA direct assay; IEA electronic annotation; IMP mutant phenotype; ISS sequence or structural similarity

Binding to a specific upstream regulatory DNA sequence (transcription factor recognition sequence or binding site) located in cis relative to the transcription start site (i.e., on the same strand of DNA) of a gene transcribed by RNA polymerase II.

Genes annotated directly (41):
- Abd-B (Abdominal B): enables, IDA PMID:9491376; IBA
- aop (anterior open): enables, IDA PMID:12175485
- bi (bifid): enables, IEA; ISS; IBA
- CG11247 (uncharacterized protein): enables, IDA PMID:39571581; IBA
- CG17801 (uncharacterized protein): enables, IDA PMID:39772737; IBA
- Cph (Chronophage): enables, IDA (has input cas; part of neuroblast fate specification) PMID:36069896; IBA
- crc (cryptocephal): enables, IMP PMID:16651547
- dl (dorsal): enables, IDA PMID:30982648; IBA
- ems (empty spiracles): enables, IDA PMID:9491376; IBA
- en (engrailed): enables, IDA PMID:7713429; IBA
- eve (even skipped): enables, IDA PMID:10644409; IBA
- ey (eyeless): enables, IDA PMID:18852455; IBA
- ftz (fushi tarazu): enables, IDA PMID:10381570; IBA
- gt (giant): enables, IDA PMID:10644409; IBA
- hb (hunchback): enables, IDA PMID:10644409; IDA PMID:1902784
- Hr39 (Hormone receptor-like in 39): enables, IDA PMID:8164672
- hry (hairy): enables, IDA PMID:7958929; IBA
- kay (kayak): enables, IDA (has input CycB) PMID:16966382; IBA
- Mad (Mothers against dpp): enables, IDA PMID:9694800; IBA
- Med (Medea): enables, IDA PMID:9694800; IBA
- Nf-YB (Nuclear factor Y-box B): contributes to, IBA
- Nf-YC (Nuclear factor Y-box C): contributes to, IBA
- opa (odd paired): enables, IDA PMID:20403347; IBA
- pan (pangolin): enables, IDA PMID:11076769; IBA
- Pbp45 (PSEA-binding protein 45kD): contributes to, IDA PMID:18948103 | enables, IDA PMID:16314318; IDA PMID:19556241; IDA PMID:20212087
- Pbp49 (PSEA-binding protein 49kD): contributes to, IDA PMID:18948103; IBA | enables, IDA PMID:19556241; IDA PMID:20212087
- Pbp95 (PSEA-binding protein 95kD): contributes to, IDA PMID:18948103; IBA | enables, IDA PMID:19556241; IDA PMID:20212087; IDA PMID:25324315
- pho (pleiohomeotic): enables, IDA PMID:10644409; IBA
- sd (scalloped): enables, IDA PMID:9869643; IBA
- sim (single-minded): enables, IDA PMID:9284047
- srp (serpent): enables, IDA (has input crq) PMID:34860835; IBA
- Stat92E (Signal-transducer and activator of transcription protein at 92E): enables, IDA (part of cell surface receptor signaling pathway via JAK-STAT) PMID:9032284; IBA
- Su(H) (Suppressor of Hairless): enables, IDA PMID:19232522; IEA; IBA
- Tbp (TATA binding protein): enables, IDA PMID:8429912; IEA
- tin (tinman): enables, IDA PMID:9694800; IBA
- Trf (TBP-related factor): enables, IDA PMID:8429912; IEA
- ttk (tramtrack): enables, IDA PMID:10381570; IDA PMID:1372245
- tup (tailup): enables, IDA PMID:17371844
- Ubx (Ultrabithorax): enables, IDA PMID:1358457; IBA
- vvl (ventral veins lacking): enables, IDA PMID:19232522; IBA
- zld (zelda): enables, IDA PMID:22028662; IDA PMID:22028675; IDA PMID:24637116; IDA PMID:25538246; 6 more

Genes annotated directly: enables, IBA (284):
dwg, Met, Myb, Klf15, CG1647, pad, Zif, dve, Blimp-1, CG17612, CG9215, mirr, vnd, Mondo, toy, croc, topi, Atf6, E(spl)m5-HLH, peb, so, fd19B, crol, toe, vis,
sage, klu, gl, NfI, bin, slbo, lab, CG10431, bs, CG18599, fd3F, Poxn, sug, Spps, caup, jim, zen, ham, btd, Rel, Hinfp, Sox15, dmrt93B, Dfd, cwo,
ewg, lms, CG11695, CG2202, phol, Sidpn, CHES-1-like, Mef2, CG32006, Dif, ci, CG6813, hth, CG17806, CG7101, eyg, CG17385, run, maf-S, CG8944, CG8159, Su(var)2-1, EcR, dmrt99B, abd-A,
slp1, scrt, CG17568, Snoo, pdm2, Six4, nom, Jra, gcm, Nnk, Hey, CG1792, CG9727, nub, gem, gsb-n, Kr-h1, E(spl)m3-HLH, CG32772, D19B, Hr3, exd, pdm3, tgo, tll,
Zaf1, sqz, HLH4C, idc, ouib, l(2)gd1, Irbp18, CG11696, CG7963, Sox102F, HLH3B, Paris, foxo, fd96Cb, svp, rn, bsh, CG18262, CG11902, achi, lz, prd, Phs, Clk, Hr38,
nerfin-1, fd59A, CG11617, luna, CG3065, CG7386, CG3847, dsf, ranshi, NK7.1, fkh, fd102C, ovo, HHEX, ftz-f1, CG15725, Antp, Pdp1, zfh2, Ptx1, CG17359, SREBP, Mnt, Smox, erm,
Glut4EF, Hesr, sens, CG7786, p53, Sox14, bap, E(spl)mgamma-HLH, ind, SoxN, cbt, acj6, Optix, GATAe, HGTX, Hr96, Odj, pros, dpn, cg, ATbp, CG43689, bigmax, ara, CG17328,
Hr51, su(Hw), CG4730, esg, E(spl)mdelta-HLH, dmrt11E, CG42726, CG6654, CG12391, trem, scro, CG14667, CG12605, CG15696, Usf, bcd, CG8319, FoxL1, ken, CG31388, grn, hkb, CG31365, Hr83, Rfx,
sr, tj, kn, crp, Utx, dsx, CG42741, Kah, gcm2, Cf2, E5, CrebB, CkIIalpha-i1, fd96Ca, zen2, Hsf, pita, RunxA, wdn, onecut, usp, pnr, gce, CG10348, Kr,
RunxB, ro, FoxP, CG14655, prg, MESR4, Sox21a, Mabi, E(spl)mbeta-HLH, nerfin-2, inv, ZIPIC, E(spl)m7-HLH, E(spl)m8-HLH, CG1602, Eip75B, CG10274, sna, l(3)neo38, Sox100B, CG10147, Scr, Mitf, CG8089, slou,
D, CG18764, Hr78, MESR3, fuss, Atf3, zfh1, GATAd, ich, D19A, btn, lmd, dar1, Sox21b, pb, nau, Dll, Sp1, cyc, Poxm, FoxK, gsb, CTCF, oc, grh,
da, dac, sv, M1BP, Myc, CG4709, CG4854, CG13123, CG10321

Genes annotated directly: enables, IEA; IBA (13):
- Doc3 (Dorsocross3)
- E2f2 (E2F transcription factor 2)
- Doc2 (Dorsocross2)
- ocm (over compensating males)
- cnc (cap-n-collar)
- org-1 (optomotor-blind-related-gene-1)
- byn (brachyenteron)
- mid (midline)
- Hnf4 (Hepatocyte nuclear factor 4)
- E2f1 (E2F transcription factor 1)
- H15 (H15)
- Doc1 (Dorsocross1)
- NFAT (NFAT nuclear factor)

Genes annotated directly: enables, ISS (16):
Boh1 CG1024 CG11398 CG11456 CG12299 CG1233 CG1529 CG18011 CG31224 CG34376 CG4360 CG6689 CG7987 CG8478 CG9932 indra

Genes annotated directly: enables, ISS; IBA (13):
CG10462 CG10959 CG11906 CG12071 CG12769 CG14710 CG15269 CG1663 CG2116 CG2129 CG32767 CG3407 CG4374

Complexes and other annotated entities (1):
- General transcription factor complex TFIIA, TfIIA-S variant: enables, IDA PMID:7958898

Further genes annotated to more specific terms (18):
- amos (absent MD neurons and olfactory sensilla)
- Atf-2 (Activating transcription factor-2)
- ato (atonal)
- cato (cousin of atonal)
- CG33557 (uncharacterized protein)
- Chd64 (Chd64)
- CrebA (Cyclic-AMP response element binding protein A)
- dimm (dimmed)
- eg (eagle)
- ERR (estrogen-related receptor)
- Fkbp39 (FK506-binding protein 39kD)
- Hr4 (Hormone receptor 4)
- kni (knirps)
- knrl (knirps-like)
- net (net)
- Oli (Olig family)
- tap (target of Poxn)
- tx (taxi)

Identifier: GO:0000978
Parent terms: is a RNA polymerase II transcription regulatory region sequence-specific DNA binding; is a cis-regulatory region sequence-specific DNA binding
Child terms with annotated genes: estrogen response element binding (5); cAMP response element binding (2); juvenile hormone response element binding (2); E-box binding (11)
